heterotypic cell-cell adhesion
Xenopus tropicalis, Gene Ontology annotations

The attachment of a cell to a cell of a different type via adhesion molecules.

Identifier: GO:0034113
Parent terms: is a cell-cell adhesion
Aspect: biological process
Evidence codes: IBA biological aspect of ancestor

Genes annotated directly: involved in, IBA (5):
LOC116408571, LOC108645831, LOC105946696, LOC116408943, LOC116408944
